CSNK2B (Homo sapiens): relations recorded in curated interaction databases

CSNK2B interacts with AAR2 (BioGRID) [PMID 28515276]; ABCA1 (HPRD) [PMID 15218032]; ABHD4 (IntAct/BioGRID) [PMID 21900206]; ABT1 (BioGRID) [PMID 33961781, 35271311]; ACE2 (BioGRID) [PMID 36057605]; ACTB (BioGRID) [PMID 21988832]; ACTL6A (BioGRID) [PMID 35271311]; ACTL6B (IntAct/BioGRID) [PMID 21900206]; ACTR1B (IntAct/BioGRID) [PMID 21900206]; ACTR5 (IntAct/BioGRID) [PMID 21900206]; ACVRL1 (BioGRID) [PMID 19592636]; ADAMTS6 (BIND) [PMID 15893730]; ADD1 (IntAct/BioGRID) [PMID 21900206]; ADH5 (BioGRID) [PMID 21988832]; ADNP (BioGRID) [PMID 35271311]; AFAP1 (BioGRID) [PMID 35271311]; AKAP17A (BioGRID) [PMID 33961781]; AKT1 (BIND) [PMID 15818404]; AMPD2 (BioGRID) [PMID 22863883]; ANGPT2 (IntAct/BioGRID) [PMID 21900206]; ANKRD11 (BioGRID) [PMID 35271311]; ANKRD28 (BioGRID) [PMID 21988832]; AP2M1 (BioGRID) [PMID 21988832]; APC (BIND/BioGRID) [PMID 11972058, 15893730]; APLP1 (IntAct/BioGRID) [PMID 21900206].
CSNK2B interacts with AR (IntAct/BioGRID) [PMID 33640491]; ARAF (IntAct/BioGRID/HPRD) [PMID 9042965, 10094392]; ARFGEF2 (BioGRID) [PMID 35271311]; ARGLU1 (BioGRID) [PMID 35271311]; ARK2N (BioGRID) [PMID 33961781, 35271311]; ASH2L (BioGRID) [PMID 23508102, 33961781]; ASXL2 (BioGRID) [PMID 33961781, 35271311]; ATAD2 (BioGRID) [PMID 35271311]; ATAD2B (BioGRID) [PMID 35271311]; ATF1 (BioGRID) [PMID 9685505]; ATG101 (IntAct/BioGRID) [PMID 21900206]; ATG16L1 (BioGRID) [PMID 30196744]; ATN1 (DIP) [PMID 25519132]; ATRX (BioGRID) [PMID 35271311]; ATXN3 (BioGRID) [PMID 18839019]; AUTS2 (IntAct/DIP/BioGRID) [PMID 25519132, 33961781, 35271311]; BAG6 (BioGRID) [PMID 21900206]; BANP (IntAct/BioGRID) [PMID 32296183]; BAP1 (BioGRID) [PMID 35446349]; BAZ2B (BioGRID) [PMID 35271311]; BCCIP (IntAct/BioGRID) [PMID 21900206]; BCLAF1 (BioGRID) [PMID 35271311]; BCOR (BioGRID) [PMID 24981860]; BCR (BioGRID) [PMID 33961781, 35271311]; BDP1 (BIND) [PMID 15469824].
CSNK2B interacts with BHLHE23 (BioGRID) [PMID 33961781]; BHLHE40 (IntAct) [PMID 23555304]; BHLHE41 (BioGRID) [PMID 23555304]; BID (HPRD) [PMID 11583622]; BIRC3 (BioGRID) [PMID 30948266]; BMAL1 (BioGRID) [PMID 23555304, 26562092]; BMI1 (IntAct/BioGRID) [PMID 21282530, 24457600, 24981860]; BMS1 (BioGRID) [PMID 35271311]; BNIP1 (BIND) [PMID 15893730]; BRCA1 (BIND/BioGRID/HPRD) [PMID 10403822]; BRD2 (IntAct/BioGRID) [PMID 26496610, 30554943, 31753913, 33961781, 35271311]; BRD3 (BioGRID) [PMID 31753913]; BRD4 (BioGRID) [PMID 31239290, 32416067]; BRD8 (BIND) [PMID 15893730]; BRDT (BioGRID) [PMID 30554943]; BRPF1 (BioGRID) [PMID 35271311]; BTF3 (BioGRID/HPRD) [PMID 10094400]; BTRC (BioGRID) [PMID 20797629]; C1QTNF2 (BIND) [PMID 15893730]; C1orf35 (BioGRID) [PMID 33961781]; C5orf34 (BioGRID) [PMID 35271311]; C6orf136 (IntAct/BioGRID) [PMID 21900206]; CACNA1A (IntAct/BioGRID) [PMID 21078624]; CACTIN (BioGRID) [PMID 33961781, 35271311]; CALCOCO2 (BioGRID) [PMID 33545068].
CSNK2B interacts with CALM1 (BioGRID) [PMID 11827172, 12901717]; CALM2 (BioGRID) [PMID 11827172, 12901717]; CALM3 (BioGRID) [PMID 11827172, 12901717]; CAMK2A (BIND) [PMID 15893730]; CAMKV (IntAct/BioGRID) [PMID 32707033]; CAPZB (BioGRID) [PMID 35271311]; CBX2 (IntAct/BioGRID) [PMID 21282530, 33961781, 35271311]; CBX4 (IntAct/BioGRID) [PMID 21282530, 35271311]; CBX7 (IntAct/BioGRID) [PMID 21282530, 26186194]; CBX8 (IntAct/BioGRID) [PMID 21282530, 35271311]; CCDC106 (BioGRID) [PMID 30885251, 33961781]; CCDC115 (IntAct/BioGRID) [PMID 21900206]; CCDC187 (BioGRID) [PMID 32296183]; CCDC82 (BioGRID) [PMID 35271311]; CCNB1 (BIND/BioGRID) [PMID 15893730, 20372791]; CCNE1 (BioGRID) [PMID 35271311]; CCNF (BioGRID) [PMID 33729478]; CCNH (IntAct/BioGRID) [PMID 21988832]; CCNL1 (BioGRID) [PMID 33961781, 35271311]; CCNL2 (BioGRID) [PMID 35271311]; CCNO (BIND) [PMID 15893730]; CD163 (BioGRID/HPRD) [PMID 11298324]; CD81 (BioGRID) [PMID 21988832]; CDC25B (HPRD) [PMID 12527891]; CDC34 (IntAct/BioGRID/HPRD) [PMID 11546811, 19549727, 29564676].
CSNK2B interacts with CDC37 (BioGRID) [PMID 16335536]; CDC42BPA (BioGRID) [PMID 33961781]; CDC42BPB (BioGRID) [PMID 33961781]; CDC5L (BioGRID) [PMID 33961781]; CDK1 (HPRD) [PMID 7578274]; CDK11A (IntAct/BioGRID) [PMID 23602568, 32707033, 35271311]; CDK11B (BioGRID) [PMID 33961781, 35271311]; CDK16 (IntAct/BioGRID) [PMID 23602568, 32707033]; CDK20 (BioGRID/HPRD) [PMID 18508765]; CDK2AP1 (IntAct) [PMID 10094392]; CDK7 (BIND) [PMID 15893730]; CDK9 (BioGRID) [PMID 16741955, 17643375]; CDKN1A (BioGRID/HPRD) [PMID 10679299]; CDYL (BioGRID) [PMID 35271311]; CENPB (IntAct/BioGRID) [PMID 21900206, 35271311]; CEP170 (IntAct/BioGRID) [PMID 27173435, 35271311]; CERS2 (BioGRID) [PMID 35271311]; CFAP97 (BioGRID) [PMID 35271311]; CFTR (IntAct) [PMID 36012204]; CHD4 (BioGRID) [PMID 35271311]; CHD8 (BioGRID) [PMID 35271311]; CHEK1 (IntAct/BioGRID/HPRD) [PMID 12902976, 15225637]; CHEK2 (BIND/IntAct/BioGRID) [PMID 15940255, 32707033]; CHERP (BioGRID) [PMID 35271311]; CHMP4B (BioGRID) [PMID 31586073].
CSNK2B interacts with CHRNA4 (IntAct/BioGRID) [PMID 21900206]; CIC (IntAct/BioGRID) [PMID 21900206]; CIPC (BioGRID) [PMID 23555304]; CLIP1 (IntAct) [PMID 20664522]; CLK2 (IntAct/BioGRID) [PMID 32707033]; CLOCK (BioGRID) [PMID 23555304]; CLSPN (BioGRID) [PMID 35271311]; COIL (IntAct/BioGRID/HPRD) [PMID 16713569]; COL4A2 (IntAct/BioGRID) [PMID 21900206]; COPS3 (BioGRID) [PMID 12628923]; COPS7A (BioGRID) [PMID 12628923]; CPNE3 (BioGRID) [PMID 35271311]; CPNE7 (IntAct/BioGRID) [PMID 21900206]; CREB1 (BioGRID) [PMID 17209043]; CREBBP (BioGRID) [PMID 35271311]; CRELD2 (IntAct) [PMID 21900206]; CRY1 (BioGRID) [PMID 23555304, 26562092]; CRY2 (BioGRID) [PMID 26562092]; CSF2 (BIND) [PMID 15893730]; CSN1S1 (BioGRID) [PMID 11827172]; CSN2 (BioGRID) [PMID 12901717]; CSNK1E (BioGRID) [PMID 23555304]; CSNK1G2 (IntAct/BioGRID) [PMID 32707033]; CSNK2A1 (BIND/IntAct/DIP/BioGRID/HPRD) [PMID 7768894, 9188720, 9571630, 10094392, 10512750, 10561590 and 42 more]; CSNK2A2 (BIND/IntAct/DIP/BioGRID/HPRD) [PMID 7768894, 9188720, 9571630, 10094392, 10561590, 10799509 and 20 more].
CSNK2B interacts with CSNK2A3 (BioGRID) [PMID 36736316]; CST1 (IntAct/BioGRID) [PMID 32296183]; CTBP1 (IntAct/BioGRID) [PMID 31041561, 35271311]; CTBP2 (BioGRID) [PMID 35271311]; CTCF (IntAct/BioGRID) [PMID 24981860]; CTDP1 (BioGRID/HPRD) [PMID 12591939]; CTNNB1 (HPRD) [PMID 12432063]; CTR9 (BioGRID) [PMID 33961781, 35271311]; CUL3 (BioGRID) [PMID 31901862, 35563538]; CUL7 (BioGRID) [PMID 24711643]; CWF19L2 (BioGRID) [PMID 35271311]; DACT1 (IntAct/BioGRID) [PMID 21900206]; DALRD3 (IntAct/BioGRID) [PMID 21900206]; DAXX (BioGRID) [PMID 35271311, 35871297]; DCAF7 (IntAct/DIP/BioGRID) [PMID 20543829, 25519132, 27705803, 33961781, 35271311]; DCAF8 (BioGRID) [PMID 35271311]; DDX10 (BioGRID) [PMID 35271311]; DDX24 (BioGRID) [PMID 35271311]; DDX54 (BioGRID) [PMID 33961781, 35271311]; DEK (BioGRID) [PMID 35271311]; DELEC1 (BioGRID) [PMID 23555304]; DENND5A (IntAct/BioGRID) [PMID 21900206]; DGKZ (BioGRID) [PMID 33961781]; DHRS2 (HPRD) [PMID 16895915]; DIDO1 (BioGRID) [PMID 35271311].
CSNK2B interacts with DISC1 (IntAct) [PMID 31413325]; DLD (IntAct/BioGRID) [PMID 29128334]; DNMT1 (IntAct/BioGRID) [PMID 21900206]; DPF3 (BioGRID) [PMID 26582913]; DSCAM (IntAct) [PMID 35914814]; DUSP1 (BIND) [PMID 15893730]; DUX1 (IntAct/BioGRID) [PMID 26816005]; DUX5 (BioGRID) [PMID 26816005]; DVL2 (BioGRID) [PMID 31340145, 36398662]; DYNC1H1 (BioGRID) [PMID 21486957]; DYNLT2B (IntAct/BioGRID) [PMID 21900206]; E2F4 (BioGRID) [PMID 35253629]; ECD (IntAct) [PMID 26711270]; EFCAB14 (BioGRID) [PMID 35271311]; EFTUD2 (BioGRID) [PMID 28515276]; EGLN3 (BioGRID) [PMID 26972000]; EGR1 (BIND) [PMID 15893730]; EHMT1 (BioGRID) [PMID 35271311]; EHMT2 (BioGRID) [PMID 35271311]; EIF1B (IntAct) [PMID 17353931]; EIF2S2 (BIND/BioGRID/HPRD) [PMID 12901717]; EIF3C (BioGRID) [PMID 35271311]; EIF3D (BioGRID) [PMID 35271311]; EIF3E (BioGRID) [PMID 35271311]; EIF3F (BioGRID) [PMID 19615732].
CSNK2B interacts with EIF3H (IntAct/BioGRID) [PMID 19615732]; EIF3J (BioGRID) [PMID 33961781, 35271311]; EIF5 (HPRD) [PMID 11861906]; EIF6 (IntAct/BioGRID) [PMID 21900206]; EMD (BioGRID) [PMID 34079125, 35271311]; EP300 (DIP/BioGRID) [PMID 25519132, 35271311]; EP400 (BioGRID) [PMID 35271311]; EPB41L3 (IntAct/BioGRID) [PMID 24366813]; EPC2 (BioGRID) [PMID 35271311]; EPS8 (BioGRID) [PMID 21988832]; ERCC6 (BioGRID) [PMID 31722399]; ERCC8 (BIND/IntAct/BioGRID) [PMID 15893730, 21900206]; ERH (BioGRID) [PMID 35271311]; ERICH1 (BioGRID) [PMID 35271311]; ESF1 (BioGRID) [PMID 35271311]; ESR1 (HPRD) [PMID 7838153]; ESR2 (BioGRID) [PMID 29509190]; EZH2 (IntAct/BioGRID) [PMID 23555304, 27634302]; FAF1 (IntAct/BioGRID/HPRD) [PMID 10094392, 11378439]; FAM133A (BioGRID) [PMID 33961781]; FAM86C1P (IntAct/BioGRID) [PMID 32296183]; FBRS (DIP/BioGRID) [PMID 24981860, 25519132, 33961781, 35271311]; FBRSL1 (BioGRID) [PMID 33961781]; FBXL15 (IntAct/BioGRID) [PMID 23555304]; FBXL17 (BioGRID) [PMID 31560077].
CSNK2B interacts with FBXL5 (IntAct/BioGRID) [PMID 21900206]; FBXW7 (BioGRID) [PMID 33658012]; FGB (BioGRID) [PMID 21988832]; FGF1 (BIND/BioGRID/HPRD) [PMID 12145206, 15893730]; FGF2 (BioGRID/HPRD) [PMID 12145206]; FGFR4 (BIND) [PMID 15893730]; FIBP (HPRD) [PMID 12145206]; FKBP3 (HPRD) [PMID 7689229]; FN1 (IntAct/BioGRID) [PMID 19738201]; FOXD1 (BIND) [PMID 15893730]; FST (BIND) [PMID 15893730]; FTH1 (BioGRID) [PMID 21988832]; FTSJ3 (BioGRID) [PMID 35271311]; FXR1 (IntAct/BioGRID) [PMID 21653829]; FXR2 (IntAct/BioGRID) [PMID 21653829]; GABARAPL1 (IntAct) [PMID 20562859]; GADD45GIP1 (BioGRID/HPRD) [PMID 11710515]; GALNT10 (BIND) [PMID 15893730]; GAMT (BioGRID) [PMID 21988832]; GATA4 (BioGRID) [PMID 35182466]; GATAD2A (BioGRID) [PMID 35271311]; GATAD2B (BioGRID) [PMID 35271311]; GBP2 (IntAct/BioGRID) [PMID 21900206]; GCH1 (BioGRID) [PMID 19294699]; GH1 (IntAct) [PMID 17353931].
CSNK2B interacts with GLB1 (IntAct/BioGRID) [PMID 21900206]; GLIS2 (IntAct/BioGRID) [PMID 32296183]; GLRX (BIND) [PMID 15893730]; GNB5 (IntAct/BioGRID) [PMID 21900206]; GNL1 (BioGRID) [PMID 35271311]; GPATCH2 (BioGRID) [PMID 33961781, 35271311]; GPATCH2L (BioGRID) [PMID 33961781, 35271311]; GRB14 (IntAct) [PMID 24535599]; GRIN2A (BioGRID) [PMID 20869595]; GRIN2B (BioGRID) [PMID 20869595]; GRK2 (IntAct/BioGRID) [PMID 21900206]; GSK3B (BioGRID) [PMID 23555304]; GTF3C5 (BioGRID) [PMID 35271311]; H3-3A (BioGRID) [PMID 36089195]; H3-3B (BioGRID) [PMID 36089195]; H3C1 (BioGRID) [PMID 36089195]; H3C10 (BioGRID) [PMID 36089195]; H3C11 (BioGRID) [PMID 36089195]; H3C12 (BioGRID) [PMID 36089195]; H3C2 (BioGRID) [PMID 36089195]; H3C3 (BioGRID) [PMID 36089195]; H3C4 (BioGRID) [PMID 36089195]; H3C6 (BioGRID) [PMID 36089195]; H3C7 (BioGRID) [PMID 36089195]; H3C8 (BioGRID) [PMID 36089195].
CSNK2B interacts with HAVCR1 (BIND) [PMID 15893730]; HCFC1 (BioGRID) [PMID 35271311]; HCFC2 (BioGRID) [PMID 33961781]; HDAC1 (IntAct/BioGRID) [PMID 23752268]; HDAC3 (BIND) [PMID 15805470, 15893730]; HDGFL2 (BioGRID) [PMID 33961781]; HEXB (IntAct/BioGRID) [PMID 21900206]; HEXIM1 (BioGRID) [PMID 26186194, 29845934, 35271311]; HEXIM2 (IntAct/BioGRID) [PMID 28514442, 33961781, 35271311]; HEY1 (BioGRID) [PMID 27129302, 33961781]; HIRIP3 (IntAct/BioGRID) [PMID 17391060, 24981860, 33961781, 35271311]; HMGB2 (BioGRID) [PMID 35271311]; HNRNPA2B1 (BioGRID) [PMID 10381337]; HOXB5 (IntAct/BioGRID) [PMID 32296183]; HOXB6 (HPRD) [PMID 10327653]; HSD17B10 (IntAct/BioGRID) [PMID 29128334]; HSP90AA1 (BioGRID) [PMID 16335536]; HSPA1A (DIP) [PMID 20543829]; HSPA1B (DIP) [PMID 20543829]; HSPA5 (DIP) [PMID 20543829]; HSPA8 (BioGRID) [PMID 32687490]; HTRA1 (BioGRID) [PMID 21988832]; HTRA2 (IntAct/BioGRID) [PMID 31617661]; HUS1 (BioGRID) [PMID 20545769]; HYPK (BioGRID) [PMID 32296183].
CSNK2B interacts with IER3IP1 (IntAct/BioGRID) [PMID 21900206]; IFI16 (BioGRID) [PMID 25693804]; IGF2BP1 (DIP) [PMID 20543829]; IKBKB (BioGRID) [PMID 20797629]; IL3 (BIND) [PMID 15893730]; IL4 (BIND) [PMID 15893730]; IL5 (BIND) [PMID 15893730]; IL9 (BIND) [PMID 15893730]; ING3 (BioGRID) [PMID 35271311]; ING5 (BioGRID) [PMID 35271311]; INO80B (IntAct/BioGRID) [PMID 32296183]; INO80E (BioGRID) [PMID 35271311]; INTS11 (IntAct/BioGRID) [PMID 21900206]; IQGAP1 (BioGRID) [PMID 27684187]; IRF1 (BIND) [PMID 15893730]; IRS1 (BioGRID/HPRD) [PMID 8349691, 30240640]; ITFG1 (BioGRID) [PMID 25437307]; ITGA4 (BioGRID) [PMID 22623428]; ITPR3 (BioGRID) [PMID 35271311]; ITSN1 (IntAct/BioGRID) [PMID 21900206]; JADE1 (BioGRID) [PMID 35271311]; JADE3 (BioGRID) [PMID 35271311]; JPH4 (IntAct/BioGRID) [PMID 28514442]; JUN (IntAct) [PMID 25609649]; KAT6A (BioGRID) [PMID 33961781, 35271311].
CSNK2B interacts with KAT7 (BioGRID) [PMID 35271311]; KDM1A (BioGRID) [PMID 35271311]; KDM5C (IntAct/BioGRID) [PMID 26496610]; KDM6B (IntAct/BioGRID) [PMID 21900206]; KIAA0232 (BioGRID) [PMID 33961781]; KIF2C (IntAct/BioGRID) [PMID 21900206]; KIF5C (IntAct) [PMID 19011756]; KMT2A (BioGRID) [PMID 33961781, 35271311]; KMT2B (BioGRID) [PMID 33961781]; L1TD1 (IntAct) [PMID 25702638]; L3MBTL3 (BioGRID) [PMID 35271311]; LARP7 (BioGRID) [PMID 26725010, 29845934]; LCK (IntAct/BioGRID) [PMID 21900206]; LEMD2 (BioGRID) [PMID 35271311]; LENG8 (BioGRID) [PMID 33961781]; LEO1 (BioGRID) [PMID 35271311]; LEPR (IntAct/BioGRID) [PMID 21900206]; LIG3 (BioGRID) [PMID 33961781]; LMO4 (IntAct/BioGRID) [PMID 21900206]; LRP5L (IntAct/BioGRID) [PMID 21900206]; LRRC59 (BioGRID) [PMID 35271311]; LRRK2 (IntAct) [PMID 31046837]; LTB4R2 (IntAct/BioGRID) [PMID 28298427]; LUC7L (BioGRID) [PMID 33961781]; LUC7L2 (BioGRID) [PMID 33961781].
CSNK2B interacts with LYN (BIND/IntAct/BioGRID/HPRD) [PMID 14667819]; LYST (BioGRID/HPRD) [PMID 11984006, 35271311]; MADD (BioGRID) [PMID 35271311]; MAGEB2 (IntAct/BioGRID) [PMID 17353931]; MAP3K1 (BIND) [PMID 15893730]; MAP4K1 (IntAct/BioGRID) [PMID 32640226, 32707033]; MAP4K4 (BioGRID) [PMID 32640226]; MAPK14 (BioGRID/HPRD) [PMID 10747897, 20797629]; MAPK3 (IntAct/BioGRID) [PMID 32707033]; MAPKAPK2 (BioGRID) [PMID 21675959]; MAPT (IntAct) [PMID 35063084]; MAST1 (IntAct/BioGRID) [PMID 32707033]; MAST3 (IntAct/BioGRID) [PMID 25852190]; MAX (BIND) [PMID 12808131]; MBD3 (BioGRID) [PMID 35271311]; MBD4 (BIND/IntAct/BioGRID/HPRD) [PMID 14667819]; MCRS1 (IntAct/BioGRID) [PMID 17353931]; MDM2 (BioGRID) [PMID 10561590]; MEAF6 (BioGRID) [PMID 35271311]; MECOM (BioGRID) [PMID 23858473, 30462309]; MEN1 (BioGRID) [PMID 23508102]; MEPCE (BioGRID) [PMID 17643375, 29845934]; MICAL1 (BioGRID) [PMID 33961781]; MICAL3 (IntAct/BioGRID) [PMID 27528609, 35271311]; MINK1 (BioGRID) [PMID 32640226].
CSNK2B interacts with MLX (IntAct/BioGRID) [PMID 28514442]; MME (HPRD) [PMID 8943850]; MOV10 (DIP) [PMID 20543829]; MOXD1 (IntAct/BioGRID) [PMID 21900206]; MPHOSPH10 (BioGRID) [PMID 35271311]; MPP2 (IntAct/BioGRID) [PMID 21900206]; MSX2 (BIND) [PMID 15893730]; MTA1 (BioGRID) [PMID 35271311]; MTA2 (BioGRID) [PMID 35271311]; MTIF2 (IntAct) [PMID 10094392]; MTREX (BioGRID) [PMID 35271311]; MYC (BioGRID) [PMID 2663470, 29467282, 36424410]; NAA40 (BioGRID) [PMID 33916271]; NAP1L1 (IntAct/BioGRID) [PMID 21900206]; NCF1 (BioGRID/HPRD) [PMID 11485312]; NEIL1 (BioGRID) [PMID 33961781]; NFKBIA (BioGRID) [PMID 10398585, 20797629]; NFRKB (BioGRID) [PMID 35271311]; NFX1 (BioGRID) [PMID 33961781]; NGDN (IntAct/BioGRID) [PMID 32296183]; NIFK (BioGRID) [PMID 33961781]; NKAP (IntAct/BioGRID) [PMID 28514442, 33961781, 35271311]; NKAPD1 (IntAct/BioGRID) [PMID 26186194, 28514442, 33961781, 35271311]; NKTR (BioGRID) [PMID 33961781]; NMT2 (IntAct/BioGRID) [PMID 21900206, 35271311].
CSNK2B interacts with NOLC1 (BioGRID/HPRD) [PMID 9013635, 29999490]; NOMO1 (BioGRID) [PMID 33961781]; NOP14 (BioGRID) [PMID 35271311]; NOP53 (BioGRID) [PMID 33961781]; NOS1 (BioGRID) [PMID 33961781]; NOTCH3 (IntAct/BioGRID) [PMID 21900206]; NPAS2 (IntAct/BioGRID) [PMID 23555304]; NPM1 (BIND/BioGRID) [PMID 15893730, 23402259]; NR2C2 (BioGRID) [PMID 30463901]; NRBP1 (IntAct/BioGRID) [PMID 21900206]; NRF1 (IntAct/BioGRID) [PMID 23816881, 32296183]; NTAQ1 (IntAct/BioGRID) [PMID 32296183]; NTRK1 (BioGRID) [PMID 25921289]; NUAK2 (IntAct/BioGRID) [PMID 32707033]; NUDCD1 (IntAct) [PMID 29021621]; NUPR1 (BioGRID) [PMID 32780723]; NUSAP1 (BioGRID) [PMID 35271311]; NXF1 (BioGRID) [PMID 22658674]; OBSL1 (BioGRID) [PMID 24711643, 35271311]; OCLN (HPRD) [PMID 12804768]; ODC1 (IntAct/BioGRID) [PMID 21900206]; OGA (IntAct/BioGRID) [PMID 21900206]; OGT (BioGRID) [PMID 10753899]; ORC1 (BioGRID) [PMID 33961781]; OSBPL8 (BioGRID) [PMID 35271311].
CSNK2B interacts with OVOL2 (BioGRID) [PMID 33961781]; P4HA2 (BIND) [PMID 15893730]; PACS1 (IntAct) [PMID 16977309]; PAF1 (BioGRID) [PMID 35271311]; PAXIP1 (BioGRID) [PMID 22990118]; PCCB (IntAct) [PMID 10094392]; PCDHGA7 (BIND) [PMID 15893730]; PCGF1 (BioGRID) [PMID 24981860]; PCGF2 (DIP/BioGRID) [PMID 20543829, 24981860]; PCGF3 (IntAct/DIP/BioGRID) [PMID 22325352, 24981860, 25519132, 27705803, 33961781, 35271311]; PCGF5 (IntAct/DIP/BioGRID) [PMID 22325352, 24981860, 25519132, 26186194, 27705803, 28514442 and 2 more]; PCGF6 (IntAct/DIP/BioGRID) [PMID 20543829, 25519132, 28514442]; PDLIM4 (BIND) [PMID 15893730]; PDS5A (IntAct/BioGRID) [PMID 21900206]; PER1 (BioGRID) [PMID 23555304]; PER2 (IntAct/BioGRID) [PMID 23555304, 26562092]; PFKFB4 (IntAct/BioGRID) [PMID 21900206]; PGBD3 (BioGRID) [PMID 35271311]; PHC2 (DIP/BioGRID) [PMID 20543829, 21988832]; PHF11 (BioGRID) [PMID 21988832]; PHF2 (BioGRID) [PMID 35271311]; PHF8 (BioGRID) [PMID 35271311]; PHRF1 (BioGRID) [PMID 21988832, 32460013, 33961781]; PIH1D1 (BioGRID) [PMID 28515276]; PIMREG (IntAct/BioGRID) [PMID 32296183].
CSNK2B interacts with PIN1 (HPRD) [PMID 11940573]; PIP4K2A (BioGRID) [PMID 26344197]; PIP4K2C (BioGRID) [PMID 26344197]; PITPNA (IntAct/BioGRID) [PMID 21900206]; PKHD1L1 (DIP) [PMID 20543829]; PLEKHA4 (BioGRID) [PMID 31091453]; PLK1 (BioGRID) [PMID 18469858]; PLXNA3 (IntAct/BioGRID) [PMID 21900206]; PML (BioGRID) [PMID 20719947]; POGZ (BioGRID) [PMID 35271311]; POLR2A (BioGRID) [PMID 35271311]; POLR2E (IntAct/BioGRID) [PMID 28514442, 35271311]; POT1 (BioGRID) [PMID 21988832]; POU4F3 (BIND) [PMID 15893730]; PPAN (BioGRID) [PMID 35271311]; PPID (IntAct/BioGRID) [PMID 21900206]; PPP1CA (IntAct/BioGRID) [PMID 23555304]; PPP1CB (IntAct/BioGRID) [PMID 23555304]; PPP1CC (IntAct/BioGRID) [PMID 23555304]; PPP2CA (IntAct/BioGRID) [PMID 23555304]; PPP2R1A (IntAct/BioGRID) [PMID 23555304]; PPP2R1B (IntAct/BioGRID) [PMID 23555304]; PPP2R5D (IntAct/BioGRID) [PMID 23555304]; PPP2R5E (IntAct/BioGRID) [PMID 23555304]; PPP3CC (IntAct/BioGRID) [PMID 21988832].
CSNK2B interacts with PRDM16 (BioGRID) [PMID 30462309]; PRKAB2 (BioGRID) [PMID 19616115, 21988832]; PRKCI (IntAct/BioGRID) [PMID 31980649]; PRKCZ (IntAct/BioGRID/HPRD) [PMID 10764587, 29491746, 31980649]; PRKN (BioGRID) [PMID 35256949]; PRMT1 (BioGRID) [PMID 34728620]; PRNP (BIND/HPRD) [PMID 11062072]; PROC (IntAct/BioGRID) [PMID 21900206]; PRPF38A (BioGRID) [PMID 26344197]; PTK2 (IntAct/BioGRID) [PMID 32707033]; PTPN12 (IntAct/BioGRID) [PMID 31980649]; PTPRK (IntAct/BioGRID) [PMID 21900206]; PTTG2 (IntAct/BioGRID) [PMID 32296183]; PXK (IntAct/BioGRID) [PMID 32707033]; PYHIN1 (BioGRID) [PMID 28077445]; PYROXD2 (IntAct/BioGRID) [PMID 21900206]; RAD1 (BioGRID) [PMID 20545769]; RAD18 (BioGRID) [PMID 31076518]; RAD50 (BIND) [PMID 15893730]; RAD51 (IntAct/BioGRID) [PMID 25640309]; RAD9A (BioGRID) [PMID 20545769]; RAF1 (BioGRID) [PMID 36244648]; RALBP1 (IntAct/BioGRID) [PMID 31980649]; RAN (IntAct) [PMID 29748336]; RARA (BioGRID) [PMID 23402259].
CSNK2B interacts with RASSF10 (IntAct/BioGRID) [PMID 24366813]; RASSF9 (IntAct/BioGRID) [PMID 24366813]; RBBP4 (BioGRID) [PMID 35271311]; RBBP5 (BioGRID) [PMID 33961781]; RBM14 (DIP) [PMID 25519132]; RBM17 (BioGRID) [PMID 35271311]; RBM39 (IntAct/BioGRID) [PMID 32296183, 35271311]; RBMX2 (BioGRID) [PMID 35271311]; RECQL4 (BioGRID) [PMID 29229926]; RERE (DIP) [PMID 25519132]; RFC1 (IntAct/BioGRID) [PMID 21900206]; RFWD3 (BioGRID) [PMID 35271311]; RHOBTB3 (BIND) [PMID 15893730]; RIN3 (IntAct/BioGRID) [PMID 32552912]; RING1 (IntAct/DIP/BioGRID) [PMID 20543829, 25519132, 27705803, 33961781, 35271311, 35831314]; RIOK1 (BioGRID) [PMID 35271311]; RNF11 (BioGRID) [PMID 23751493]; RNF111 (BioGRID) [PMID 33961781, 35271311]; RNF126 (IntAct/BioGRID) [PMID 21900206]; RNF2 (IntAct/DIP/BioGRID) [PMID 20543829, 21282530, 22325352, 24457600, 25519132, 27705803 and 2 more]; RNF7 (BioGRID/HPRD) [PMID 10512750, 11710515, 12470599]; RNPS1 (IntAct/BioGRID) [PMID 17353931]; RORB (IntAct/BioGRID) [PMID 23555304]; RP9 (BioGRID) [PMID 33961781]; RPA1 (IntAct/BioGRID) [PMID 21900206].
CSNK2B interacts with RPAP1 (BioGRID) [PMID 17643375]; RPL13 (IntAct/BioGRID) [PMID 21900206]; RPL41 (HPRD) [PMID 9299532]; RPL5 (BIND/IntAct/BioGRID/HPRD) [PMID 8806611, 9042965, 10094392, 11710515, 14667819]; RPS6KA1 (IntAct/BioGRID) [PMID 23455922, 31980649, 32707033, 33961781]; RPS6KA2 (IntAct/BioGRID) [PMID 21988832, 31678930, 32707033, 33961781]; RPS6KA3 (IntAct/BioGRID) [PMID 10094392, 31980649, 32707033, 33961781, 35271311]; RPS6KA4 (IntAct/BioGRID) [PMID 32707033, 33961781]; RPS6KA5 (IntAct/BioGRID) [PMID 21988832, 32707033, 33961781]; RPS6KB1 (BioGRID) [PMID 16895915]; RPS6KB2 (IntAct/BioGRID) [PMID 21988832, 33961781]; RRAD (BioGRID) [PMID 9677319]; RRP15 (BioGRID) [PMID 35271311]; RRP1B (BioGRID) [PMID 35271311]; RSRC1 (BioGRID) [PMID 33961781, 35271311]; RXRA (IntAct/BioGRID) [PMID 21900206]; RYBP (IntAct/DIP/BioGRID) [PMID 22325352, 24981860, 25519132, 26186194, 27705803, 28514442 and 3 more]; SAP30BP (BioGRID) [PMID 35271311]; SARNP (IntAct/BioGRID) [PMID 21900206]; SDHA (IntAct/BioGRID) [PMID 21900206]; SEC11A (BioGRID) [PMID 21988832]; SEC61B (BioGRID) [PMID 35271311]; SEC61G (BioGRID) [PMID 35271311]; SELENOI (BioGRID) [PMID 32296183]; SENP3 (BioGRID) [PMID 33961781].
CSNK2B interacts with SET (IntAct) [PMID 17309103]; SETD2 (BioGRID) [PMID 33961781]; SF3B2 (BioGRID) [PMID 35271311]; SGPL1 (BioGRID) [PMID 35271311]; SH3KBP1 (IntAct/BioGRID) [PMID 31980649]; SHANK3 (BioGRID) [PMID 21988832]; SHMT1 (HPRD) [PMID 10549165]; SHMT2 (HPRD) [PMID 10549165]; SIMC1 (IntAct/BioGRID) [PMID 21900206]; SINHCAF (BioGRID) [PMID 35271311]; SIRT1 (IntAct/BioGRID) [PMID 21968188, 34163012]; SIRT6 (BioGRID) [PMID 34244565]; SKP1 (BioGRID) [PMID 35831314]; SLC22A4 (BIND) [PMID 15893730]; SLC22A5 (BIND) [PMID 15893730]; SLX4 (IntAct) [PMID 19596235]; SMARCA5 (BioGRID) [PMID 35271311]; SMG6 (BioGRID) [PMID 33961781, 35271311]; SNAPC4 (BioGRID) [PMID 35271311]; SNCA (BioGRID) [PMID 11744621]; SNCAIP (BIND) [PMID 14645218]; SNRK (IntAct/BioGRID) [PMID 32707033]; SNRNP70 (BioGRID) [PMID 29802200]; SNX2 (IntAct/BioGRID) [PMID 21988832]; SNX9 (BioGRID) [PMID 35271311].
CSNK2B interacts with SOST (IntAct/BioGRID) [PMID 22206666]; SP110 (IntAct/BioGRID) [PMID 24981860]; SP7 (IntAct/BioGRID) [PMID 35140242]; SPAST (BioGRID) [PMID 35869491]; SPOUT1 (IntAct/BioGRID) [PMID 21900206]; SPSB3 (BioGRID) [PMID 21988832]; SRC (BioGRID) [PMID 31980649]; SREK1IP1 (BioGRID) [PMID 33961781]; SRRM1 (BioGRID) [PMID 16159877]; SRSF6 (BioGRID) [PMID 35271311]; SSB (BioGRID) [PMID 19039329]; SSRP1 (BioGRID) [PMID 12393879, 22939629, 26344197, 35271311, 35831314]; STAT5A (BioGRID) [PMID 21988832]; STAU1 (IntAct/BioGRID) [PMID 21900206]; STIP1 (BioGRID) [PMID 33239621]; STK16 (IntAct/BioGRID) [PMID 21900206]; SUB1 (BioGRID) [PMID 35271311]; SUDS3 (BioGRID) [PMID 35271311]; SUMO2 (IntAct/BioGRID) [PMID 21900206]; SUPT16H (BioGRID) [PMID 22939629, 26344197, 35271311, 35831314]; SUPT5H (BioGRID) [PMID 26344197]; SUZ12 (BioGRID) [PMID 24457600, 27634302]; SYNE4 (IntAct/BioGRID) [PMID 21900206]; TAF1 (BIND) [PMID 12808131]; TAF1D (IntAct/BioGRID) [PMID 19615732, 35271311].
CSNK2B interacts with TAF7 (BIND) [PMID 15893730]; TCEAL7 (IntAct/BioGRID) [PMID 21900206]; TCF7 (BIND) [PMID 15893730]; TCF7L2 (IntAct/BioGRID) [PMID 30833792]; TCOF1 (BioGRID) [PMID 29999490]; TENM1 (BioGRID) [PMID 25648896]; TERF1 (BioGRID) [PMID 20811636]; TERF2 (BioGRID) [PMID 20811636]; TFAP2A (BioGRID) [PMID 21777522]; TFAP2D (IntAct/BioGRID) [PMID 32296183]; TFIP11 (BioGRID) [PMID 35271311]; TFPT (BioGRID) [PMID 33961781]; THRAP3 (BioGRID) [PMID 35271311]; TJP1 (BioGRID) [PMID 33961781]; TJP3 (BioGRID) [PMID 33961781]; TLE1 (IntAct/BioGRID) [PMID 21900206]; TLE3 (DIP) [PMID 25519132]; TLX1 (IntAct/BioGRID) [PMID 35140242]; TLX3 (IntAct/BioGRID) [PMID 32296183]; TMPO (BioGRID) [PMID 35271311]; TMX1 (BioGRID) [PMID 35271311]; TNFAIP1 (BioGRID) [PMID 19851886, 31901862]; TNIP2 (BioGRID) [PMID 27609421]; TOP2A (BioGRID) [PMID 26344197, 35271311]; TOP2B (BioGRID/HPRD) [PMID 11710515, 35271311].
CSNK2B interacts with TOPORS (BioGRID) [PMID 33961781]; TP53 (IntAct/BioGRID/HPRD) [PMID 10214938, 12393879, 21675959, 22653443]; TP53BP2 (IntAct/BioGRID) [PMID 21900206]; TP63 (BioGRID) [PMID 12393879]; TRIB3 (BioGRID) [PMID 18276110]; TRIM54 (IntAct/BioGRID) [PMID 32296183]; TRIM67 (BioGRID) [PMID 36215168]; TSEN54 (IntAct/BioGRID) [PMID 21900206]; TSPYL1 (BioGRID) [PMID 35271311]; TSPYL2 (BioGRID) [PMID 33961781]; TUBB2B (IntAct/BioGRID) [PMID 21900206]; TULP3 (BioGRID) [PMID 33187986]; TWF1 (IntAct/BioGRID) [PMID 32296183]; U2SURP (BioGRID) [PMID 35271311]; UBE2I (BioGRID) [PMID 17709345]; UBE2O (BioGRID) [PMID 35271311, 36273042]; UBQLN4 (BioGRID) [PMID 35271311]; UCHL5 (BioGRID) [PMID 35271311]; UNK (BioGRID) [PMID 25737280]; UPF1 (IntAct/BioGRID) [PMID 21900206]; USO1 (HPRD) [PMID 9478999]; USP43 (IntAct/BioGRID) [PMID 26496610]; USP45 (BioGRID) [PMID 35271311]; UTP14A (IntAct/BioGRID) [PMID 21900206]; UTP3 (BioGRID) [PMID 35271311].
CSNK2B interacts with VAMP4 (BioGRID) [PMID 35271311]; VCAM1 (IntAct/BioGRID) [PMID 19738201, 22623428]; VCP (BioGRID) [PMID 23383273]; VDAC1 (IntAct/BioGRID) [PMID 21900206]; VRK3 (IntAct/BioGRID) [PMID 21900206]; VSX1 (IntAct/BioGRID) [PMID 26186194, 28514442, 33961781]; WAS (IntAct) [PMID 12769847]; WDR1 (IntAct/BioGRID) [PMID 21900206]; WDR12 (BioGRID) [PMID 26344197]; WDR18 (IntAct/BioGRID) [PMID 21900206]; WDR48 (IntAct/BioGRID) [PMID 19615732]; WDR5 (DIP/BioGRID) [PMID 25519132, 35271311]; WDR76 (BioGRID) [PMID 35271311]; WDR82 (BioGRID) [PMID 35271311]; WEE1 (BioGRID) [PMID 18560763, 20372791]; WFIKKN1 (IntAct/BioGRID) [PMID 21900206]; WIZ (BioGRID) [PMID 35271311]; WWOX (IntAct/BioGRID) [PMID 32296183]; XPC (BioGRID) [PMID 33961781, 35271311]; XPO1 (BioGRID) [PMID 26673895]; XRCC1 (IntAct/BioGRID) [PMID 19155274, 33961781]; YAF2 (IntAct/DIP/BioGRID) [PMID 24981860, 25519132, 27705803, 28514442, 33961781, 35271311]; YTHDC1 (BioGRID) [PMID 35271311]; ZBTB10 (BioGRID) [PMID 35271311]; ZC3H18 (BioGRID) [PMID 29298432].
CSNK2B interacts with ZC3H4 (BioGRID) [PMID 35271311, 35325203]; ZCCHC17 (BioGRID) [PMID 33961781]; ZEB2 (BioGRID) [PMID 35271311]; ZHX1 (BioGRID) [PMID 35271311]; ZHX2 (BioGRID) [PMID 35271311]; ZHX3 (BioGRID) [PMID 35271311]; ZMYM4 (BioGRID) [PMID 35271311]; ZMYND8 (BioGRID) [PMID 31753913, 33961781]; ZNF106 (BioGRID) [PMID 33961781]; ZNF19 (IntAct/BioGRID) [PMID 32296183]; ZNF366 (BIND) [PMID 15893730]; ZNF410 (IntAct/BioGRID) [PMID 32296183]; ZNF44 (BIND/IntAct/HPRD) [PMID 14667819]; ZNF496 (BioGRID) [PMID 33961781]; ZNF516 (BioGRID) [PMID 35271311]; ZNF592 (BioGRID) [PMID 33961781]; ZNF608 (DIP) [PMID 25519132]; ZNF609 (DIP) [PMID 25519132]; ZNF644 (BioGRID) [PMID 35271311]; ZNF687 (BioGRID) [PMID 33961781, 35271311]; ZNF692 (BioGRID) [PMID 35271311]; ZNF71 (IntAct/BioGRID) [PMID 21900206]; ZNF784 (IntAct/BioGRID) [PMID 21900206]; ZNHIT1 (BIND/IntAct/HPRD) [PMID 14667819]; ZRANB1 (BioGRID) [PMID 35944360].
CSNK2B interacts with ZSCAN5A (IntAct/BioGRID) [PMID 28514442, 33961781]; ZXDA (BioGRID) [PMID 35813202].
CSNK2B is in a complex with CSNK2A1 (IntAct/CORUM) [PMID 7768894, 11239457, 11574463, 12396231, 12591939, 14681455 and 2 more]; CSNK2A2 (IntAct/CORUM) [PMID 7768894, 11239457, 11574463, 12396231, 12591939, 14681455]; HMGB1 (CORUM) [PMID 12591939]; SSRP1 (CORUM) [PMID 11239457]; SUPT16H (CORUM) [PMID 11239457].